ZNF576 (zinc finger protein 576)
Homo sapiens, ChEA3 tissue library, urinary

Content: genes co-expressed with the factor in samples of this tissue

Co-expressed genes (300):
WDR83, MRPS15, MRPS11, BOLA3, C10orf95, POP5, NTHL1, UQCR10, RABEPK, MRM3, MRPS12, MRPL4, NFKBIB, RIBC1, MRPL53, STRA13, ELL3, TRAPPC2L, MRPS22, ALKBH4, PMF1-BGLAP, DYRK4, LAMTOR2, TACO1, SAMM50,
WDR25, ZNF622, TMEM147, ZNF696, RHBDD3, UQCC3, CRELD2, MRPL52, HDDC2, LRWD1, DDRGK1, SHLD1, COX7A2, TIMM50, FAM229B, LIPT2, EIF2B3, SPA17, NUBP2, PYCR2, NCAPH2, SIVA1, TMEM223, HSPBP1, RP11-108O10.8,
PIN1, FSAF1, CINP, DOLPP1, ASIP, EXOSC5, AC002985.3, ZHX1-C8orf76, RP3-369A17.6, GTF3C6, RP11-715J22.1, DDX24, PTS, SNF8, UROD, RBM34, CCDC167, PTPMT1, GDPD1, ALKBH2, NSMCE1, TIMM13, ZNF222, ESS2, ZNF30,
DNAJA3, RRP36, POLR1C, CHURC1-FNTB, CTD-2583A14.10, RNF25, SDF2L1, CIAO3, CTD-2587H24.4, RP11-169K16.8, LENG1, RABAC1, TFPT, MRPL17, AC106901.1, OXLD1, SDHAF1, BDP1P, SLC25A19, BAD, TRBV8-2, GRWD1, PES1, RHOXF1, MRPL57,
ELP4, MORN1, PDRG1, SIRPD, POLR2I, HYAL6P, RPS19BP1, RP4-734P14.4, RP11-578F21.6, MTIF3, ZNF764, ZNRD2, HAUS8, PSME1, OR4R1P, CTD-2350C19.5, CHCHD6, RP11-1012A1.4, COASY, TUFM, TRAPPC1, SNRPD2, C12orf43, TIMM29, AIRIM,
UQCRC1, OR10AK1P, CTD-3051L14.14, OR5BM1P, RTF2, RAD51C, FOXRED1, FAAP20, ATP5MF-PTCD1, ZFYVE21, TRAV8-2, C9orf50, NSMCE2, SELENOS, BUD31, PGAM5, TMED1, PUSL1, PGLS, PYCR3, EBNA1BP2, MISO1, UBE2F, POP4, RP11-19P22.3,
PPP1R3F, WASHC3, SCO2, C19orf47, TRMT2A, ARMC6, GMDS, PSME3, DALRD3, ATOX1, NOC4L, TBL3, COPE, FLAD1, TRPT1, RP11-552J9.14, INMT-MINDY4, POLR2F, RP11-564H18.1, ODAD4, RP11-716D19.1, RP11-485B17.9, COMMD4, RNF8, PQBP1,
EIF1, S100A6, JMJD4, EID2B, RP11-31H15.2, CCDC163, MICOS13, HYLS1, DDX54, TARBP2, GU182339.12, GU182347.12, RP11-408E5.8, NDUFS5P6, PDCD2L, IGKV3-25, RP1-73A14.2, NLE1, DTYMK, XTBD1, RP1-60G11.1, IGHVII-67-1, GXYLT1P1, ALG1L1P, POP7,
RP11-107P7.2, RP5-1014O16.1, NDUFA7, IGHVII-62-1, ARL2BPP10, CLPP, NDUFAF8, CTD-2533K21.2, RP11-313I2.8, SWSAP1, HDDC3, RP11-1437A8.7, RP11-23E10.7, RP11-485B17.3, HCG19P, RP11-390C19.1, ZNF461, RP11-56L13.6, PIH1D1, NABP2, RP5-874C20.8, NANS, NDUFA5P7, RP11-529A4.15, FMC1,
RP1-197O17.3, RP11-147B8.3, ZFP64, AC005042.1, AC006499.9, AC008622.1, AC008641.1, AC010518.3, AC011380.1, AC012363.1, AC015818.6, AC016734.1, AC018902.1, AC022210.1, AC026449.1, AC055866.1, AC069499.1, AC073130.2, AC087499.8, AC096649.1, AC104581.1, AC105009.1, AC126407.1, AL135842.1, AL138751.1,
AL158839.1, AL162426.1, AL356135.1, AP001888.1, CH17-184J24.2, CH17-184J24.3, CH17-184J24.4, CH17-220P3.1, CH17-220P3.2, CH17-220P3.3, CR759815.1, CR847794.1, CT476828.1, CT476828.10, CT476828.12, CT476828.13, CT476828.14, CT476828.16, CT476828.17, CT476828.18, CT476828.19, CT476828.2, CT476828.23, CT476828.24, CT476828.25,
CT476828.3, CT476828.4, CT476828.6, CT476828.9, CTD-3216D2.4, DASS-397D15.4, GU182339.6, GU182354.3, GU182358.3, IGHD1-1, IGHD1-14, IGHD1-20, IGHD1-26, IGHD1-7, IGHD1OR15-1A, IGHD1OR15-1B, IGHD2-21, IGHD2-8, IGHD4-11, IGHD4-17, IGHD4-23, IGHD4-4, IGHD4OR15-4A, IGHD4OR15-4B, IGHD5-12
